# Combined oxidative phosphorylation defect type 11

Organism: Homo sapiens
Source: Orphanet rare diseases and associated genes

A rare, genetic, mitochondrial oxidative phosphorylation disorder characterized by a highly variable phenotype which ranges from a fatal neonatal/infantile encephalomyopathy with lactic acidosis, hyporeflexia/areflexia, severe hypotonia and respiratory failure to less severe cases presenting with central hypotonia, global developmental delay, congenital sensorineural hearing loss, and renal disease. Additional, variably observed, clinical features include intellectual disability, seizures, and cardiomyopathy.

Associated genes (1):
- RMND1 (required for meiotic nuclear division 1 homolog): disease-causing germline mutation(s) (loss of function), PMID:23022098 PMID:23022099

Identifier: ORPHA:324535
Parent terms: is a Mitochondrial disorder due to a defect in mitochondrial protein synthesis; is a Neurometabolic disease
